Organism: Mus musculus
Source: Rat Genome Database disease ontology annotations
Evidence codes: IAGP association of genotype and phenotype; ISO sequence orthology

Genes annotated directly (1):
- C3: IAGP from MouseDO; ISO from CTD; ISO from OMIM; 1 more

Disease: complement component 3 deficiency
A complement deficiency that is characterized by deficiency of complement component 3 that increases susceptibility to infection and autoimmune diseases and has material basis in autosomal recessive inheritance of mutation in the C3 gene on chromosome 19p13.3, has symptom recurrent bacterial infections.
Identifier: DOID:8354
Synonyms: C3D; C3 deficiency; C3 deficiency, autosomal recessive; complement component 3 deficiency, autosomal recessive
Parent terms: is a complement deficiency
